neurotransmitter receptor cycle
Sus scrofa, Gene Ontology annotations

The process during which neurotransmitter receptors, anchored in some region of the synaptic membrane, are recycled via the endosome. This cycle includes release from anchoring, diffusion in the synaptic membrane to an endocytic region, endocytosis, transport to the endosome, recycling in the endosome, transport back the synaptic membrane and subsequent anchoring (trapping).

Identifier: GO:0099627
Parent terms: is a neurotransmitter receptor transport
Child terms with annotated genes: postsynaptic neurotransmitter receptor cycle (3)
Aspect: biological process
Evidence codes: IEA electronic annotation

Genes annotated directly (1):
- NSG1 (neuronal vesicle trafficking associated 1): involved in, IEA

Further genes annotated to more specific terms (2):
NSG2 CALY
